Biomphalaria obstructa: curated Gene Ontology annotations
Source: UniProt-GOA
Evidence codes: ISS sequence or structural similarity

ATP hydrolysis activity (molecular function, GO:0016887)
- Q964E1 (Actin, cytoplasmic): enables, ISS
